# NONMMUG020388

Organism: Mus musculus
Source: miEAA, NPInter precursor

microRNAs (2):
mmu-mir-27a mmu-mir-27b
